# RP11-493P1.2

Organism: Homo sapiens
Source: miEAA, NPInter mature

microRNAs (6):
- hsa-miR-149-3p
- hsa-miR-301a-3p
- hsa-miR-301b-3p
- hsa-miR-3064-3p
- hsa-miR-4295
- hsa-miR-6504-3p
